# endosomal transport

Organism: Danio rerio
Source: ZFIN single-gene phenotypes, by affected structure or process
Aspect: biological process

The directed movement of substances mediated by an endosome, a membrane-bounded organelle that carries materials enclosed in the lumen or located in the endosomal membrane.

Genes whose perturbation gives this phenotype (1):
- myo1g (myosin IG): (decreased process quality) myo1g<nce18b/nce18b> ZDB-PUB-240804-1

Further genes annotated to more specific terms (1):
- clrn1 (clarin 1)

Identifier: GO:0016197
Synonyms: endosome localisation
Parent terms: is a vesicle-mediated transport; is a intracellular transport
Child terms with annotated genes: synaptic vesicle endosomal processing (1)
